# Ets21C (Ets at 21C)

Organism: Drosophila melanogaster
Source: GTRD 18.06
Method: at least one ChIP-seq meta-cluster of the factor in the promoter, -1000 to +100 bp from the transcription start site

Bound genes (622):
aay, Ac78C, Acbp1, Acn, Act5C, Adck1, Aef1, alc, Alg3, Alh, alphaCOP, amon, AMPdeam, Amun, Ank2, anox, AnxB10, aph-1, app, APP-BP1, Argk1, Arl1, Art3, aru, AsnS,
ASPP, asRNA:CR43257, asRNA:CR44512, asRNA:CR45682, asRNA:CR45908, asRNA:CR45928, asRNA:CR46145, Atg17, Atg18a, Atg2, Bacc, barc, bbg, bbx, Bdp1, Bem46, ben, betaggt-I, Bgb, bic, bowl, Brf, brm, brwl, Btk,
Bulli, bves, by, cact, Cad96Cb, CAH3, CBP, CenG1A, CG10077, CG10098, CG10147, CG10413, CG10555, CG10602, CG10628, CG10660, CG10747, CG10802, CG10804, CG10962, CG11151, CG11247, CG11267, CG11309, CG11357,
CG1142, CG11710, CG11723, CG11857, CG11899, CG12075, CG1208, CG12093, CG12194, CG12268, CG1227, CG12316, CG12643, CG1275, CG12877, CG12935, CG13016, CG13018, CG13082, CG13390, CG13501, CG13631, CG13807, CG13919, CG13921,
CG13933, CG14100, CG14434, CG14968, CG15771, CG15784, CG15822, CG1607, CG1635, CG1662, CG17260, CG17271, CG17294, CG17574, CG17726, CG17778, CG1785, CG17896, CG1792, CG17982, CG1827, CG18428, CG1907, CG1943, CG2004,
CG2608, CG2698, CG2811, CG2816, CG2865, CG2930, CG3009, CG3032, CG31075, CG31145, CG3165, CG31789, CG31808, CG32022, CG32100, CG32115, CG32176, CG32243, CG32512, CG32767, CG32856, CG32982, CG33229, CG33946, CG34056,
CG34126, CG3437, CG3552, CG3587, CG3792, CG3857, CG3919, CG3961, CG4199, CG42240, CG42268, CG42353, CG42524, CG42671, CG4313, CG43658, CG43736, CG43783, CG4408, CG44286, CG4496, CG4497, CG45064, CG45065, CG45544,
CG4558, CG4586, CG4593, CG4658, CG4766, CG4860, CG5098, CG5131, CG5439, CG5541, CG5611, CG5757, CG5758, CG5846, CG5910, CG5953, CG6204, CG6511, CG6565, CG7029, CG7071, CG7099, CG7183, CG7220, CG7328,
CG7330, CG7601, CG7632, CG7639, CG7668, CG7737, CG7789, CG7841, CG7943, CG7950, CG7988, CG8034, CG8036, CG8079, CG8188, CG8306, CG8320, CG8353, CG8360, CG8372, CG8420, CG8531, CG8788, CG8841, CG8892,
CG9004, CG9147, CG9399, CG9471, CG9641, CG9815, CG9849, CG9921, CG9948, chas, chb, Chd1, CHES-1-like, chif, CHMP2B, chn, Chro, Cht11, CIA30, ckn, cm, CNBP, cnc, Cnep1r2, Cnx99A,
Coq3, Coq4, Coq7, CR15345, CROT, cu, Cyp310a1, Cyp6u1, Daao1, Deaf1, deltaCOP, DhpD, Dic1, dnc, Dp, Dp1, Dpit47, Drat, ds, dsd, Dsp1, Dtwd2, DUBAI, Dus2, Dus3,
E(z), east, eEF1gamma, eIF2Bbeta, eIF4EHP, eIF6, elav, elm, Elp5, Elp6, EMC6, Eno, Ent2, Eogt, Epg5, ERR, Etfb, ex, FBgn0003328, FBgn0028336, FBgn0037010, FBgn0086031, FBgn0259700, FBgn0265191, FBgn0266441,
FBgn0266452, Fbw5, Fbxl4, Fem-1, Fer1HCH, Fer2LCH, Fhos, Fibp, Fkbp14, fliI, frc, Fsn, fw, Gapdh2, garz, Gcn5, GCS2beta, Gmd, Gmppa, GNBP3, goe, Gprk2, gro, Gs2, GstE13,
GstT4, Hat1, Helz, Herp, Hers, Hex-A, Hexo2, hid, HmgZ, Hmt4-20, Hpf1, Hr96, Hrd3, Hs2st, Hsc70-4, Hsc70-5, Hsp27, htk, Ide, imd, Ing5, IntS6, Inx2, Inx7, Ir94h,
Irbp18, ITP, jigr1, JMJD6, Kal1, Karl, Keap1, Kmn2, l(1)G0320, l(2)gd1, l(2)k01209, l(3)neo38, larp, Ldh, LeuRS-m, lin-52, Liprin-beta, Lmpt, lncRNA:CR31044, lncRNA:CR32660, lncRNA:CR34335, lncRNA:CR42657, lncRNA:CR42794, lncRNA:CR42862, lncRNA:CR43626,
lncRNA:CR43704, lncRNA:CR43717, lncRNA:CR43837, lncRNA:CR44149, lncRNA:CR44222, lncRNA:CR44331, lncRNA:CR44498, lncRNA:CR44503, lncRNA:CR44619, lncRNA:CR44723, lncRNA:CR44867, lncRNA:CR45168, lncRNA:CR45234, lncRNA:CR45352, lncRNA:CR45478, lncRNA:CR45568, lncRNA:CR45643, lncRNA:CR45650, lncRNA:CR45668, lncRNA:CR45754, lncRNA:CR45808, lola, Lon, Mad, magu,
mal, Mal-A5, mbc, Mcad, Mcm2, MED27, MED30, Mer, Mettl2, MFS10, MFS18, mgl, MICAL-like, mir-2496, Mkk4, mlt, Mnat9, moody, Mppe, mrj, mRpL23, mRpL24, mRpL41, mRpS10, mRpS23,
Msp300, mthl1, Mtl, Muted, MYPT-75D, ND-ASHI, ND-SGDH, nebu, nej, Nepl19, Nepl20, ninaG, NK7.1, nord, nrv1, Ns2, Nuak, Nubp2, numb, Nup37, Nup98-96, Oatp30B, orb2, osp, out,
oxt, P5CDh1, Pal1, PAN3, PAPLA1, par-6, pdgy, Pdrg1, pds5, peng, Pex11ab, Pex14, Pex16, Pgk, Pgm1, ph-p, phr6-4, Piezo, PIG-F, PIG-K, pigs, Pld3, PNPase, pnut, pod1,
PolD2, Polr2H, pont, POSH, Poxm, prage, pre-mod(mdg4)-AB, pre-mod(mdg4)-AD, pre-mod(mdg4)-AE, pre-mod(mdg4)-C, pre-mod(mdg4)-E, pre-mod(mdg4)-U, pre-mod(mdg4)-V, pre-mod(mdg4)-W, pre-mod(mdg4)-X, pre-mod(mdg4)-Y, prtp, Ptpmeg2, PTPMT1, px, Pyroxd1, pyx, r2d2, RanGAP, RapGAP1,
RasGAP1, Rbf2, Rbsn-5, rdog, rdx, Reg-5, regucalcin, Reph, Reps, Rev1, RhoBTB, RhoGAP16F, RluA-1, Rme-8, Rnp4F, row, RPA1, RpL32, Rpn5, Rpp14a, RpS20, RpS27, RpS28b, RpS4, Rrp40,
Rsbp15, Rtca, Rtel1, rumi, scaRNA:MeU5-C46, Sclp, sdk, sds22, sea, SerRS, Sesn, Setd3, Sfmbt, sgg, shep, shop, sick, Sirt6, Sk2, SkpA, SLIRP1, SLIRP2, sloth1, sloth2, slv,
sm, SMC6, Smyd3, snoRNA:Psi18S-1295, snoRNA:Psi28S-2562, snoRNA:Psi28S-3327a, SNRPG, Snx21, sol, Sox14, sp3, spi, spn-A, spri, Sptr, Sptz, Sqor, SrpRbeta, Ssl1, SsRbeta, St2, stg, sti, Stt3A, stwl,
sut1, Svil, swa, Syx4, tamo, Tango2, tank, Tbcd, Tcs5, tefu, Tina-1, Tmem18, tmod, Top1, tou, tral, TRAM, Trmt6, tRNA:Gln-TTG-2-1, tRNA:Leu-CAA-2-2, tRNA:Tyr-GTA-1-7, tRNA:Tyr-GTA-1-8, trol, Trp1, Tsp42El,
Ttc19, tth, tty, Tusp, tutl, twz, tyn, Ufsp1, Ugalt, usp, Usp12-46, ver, vers, Vha100-2, Vps36, Xe7, yin, Ype, Z600, zf30C, Zfrp8, ZnT63C
